Organism: Mus musculus
Source: Alliance of Genome Resources curated wild-type expression
Aspect: anatomical structure

Genes expressed here (11):
- Col17a1 (collagen, type XVII, alpha 1): (TS21, RNA in situ)
- Cxcl14 (C-X-C motif chemokine ligand 14): (TS21, RNA in situ)
- Dlx1 (distal-less homeobox 1): (TS21, RNA in situ)
- Dsc3 (desmocollin 3): (TS21, RNA in situ)
- Gja1 (gap junction protein, alpha 1): (TS21, RNA in situ)
- Gjb2 (gap junction protein, beta 2): (TS21, RNA in situ)
- Igfbp2 (insulin-like growth factor binding protein 2): (TS21, RNA in situ)
- Krt5 (keratin 5): (TS21, RNA in situ)
- Sostdc1 (sclerostin domain containing 1): (TS21, RNA in situ)
- Wif1 (Wnt inhibitory factor 1): (TS21, RNA in situ)
- Wnt7a (WNT family member 7A): (TS21, RNA in situ)

Structure: skin of proximal genital tubercle of male
Identifier: EMAPA:31502
Parent terms: is a male reproductive system epithelium; part of proximal genital tubercle of male
